AC010970.2
Homo sapiens, miEAA, NPInter precursor

microRNAs (3):
- hsa-mir-222
- hsa-mir-32
- hsa-mir-24-1
